# Negative Regulation of Inflammasome-Mediated Signaling Pathway (GO:0141086)

Organism: Homo sapiens
Source: Enrichr library GO Biological Process 2026
Set type: genes annotated to a Gene Ontology biological process
Resource: http://www.geneontology.org/

Genes (23):
- ABHD17A (abhydrolase domain containing 17A, depalmitoylase)
- ABHD8 (abhydrolase domain containing 8)
- CARD8 (caspase recruitment domain family member 8)
- CPTP (ceramide-1-phosphate transfer protein)
- CSNK1A1 (casein kinase 1 alpha 1)
- FBXL2 (F-box and leucine rich repeat protein 2)
- HSPA8 (heat shock protein family A (Hsp70) member 8)
- IFI16 (interferon gamma inducible protein 16)
- IRGM (immunity related GTPase M)
- LAMP2 (lysosome associated membrane protein 2)
- MEFV (MEFV innate immunity regulator, pyrin)
- NLRC3 (NLR family CARD domain containing 3)
- NLRP2B (NLR family pyrin domain containing 2B)
- OGT (O-linked N-acetylglucosamine (GlcNAc) transferase)
- PYDC1 (pyrin domain containing 1)
- PYDC2 (pyrin domain containing 2)
- PYDC5 (pyrin domain containing 5)
- TREM2 (triggering receptor expressed on myeloid cells 2)
- TRIM11 (tripartite motif containing 11)
- TRIM31 (tripartite motif containing 31)
- TRIM65 (tripartite motif containing 65)
- ZDHHC12 (zDHHC palmitoyltransferase 12)
- ZNFX1 (zinc finger NFX1-type containing 1)
